GNF-PF-2893
Homo sapiens, DGIdb

Targets (11):
- BAZ2B (bromodomain adjacent to zinc finger domain 2B): DTC
- CASP3 (caspase 3): DTC
- CBX1 (chromobox 1): DTC
- GMNN (geminin DNA replication inhibitor): DTC
- KDM4A (lysine demethylase 4A): DTC
- NCOR2 (nuclear receptor corepressor 2): DTC
- NR2E3 (nuclear receptor subfamily 2 group E member 3): DTC
- PPARG (peroxisome proliferator activated receptor gamma): DTC
- SENP8 (SUMO peptidase family member, NEDD8 specific): DTC
- TSHR (thyroid stimulating hormone receptor): DTC
- USP1 (ubiquitin specific peptidase 1): DTC
